Organism: Mus musculus
Source: MSigDB 2026.2.Mm, GO biological process

Members (158):
Blm, Zscan4c, Pif1, Dkc1, Tfpt, Exosc10, Zscan4f, Mcrs1, Rpa1, Zfp365, Terf2, Smg1, Potefam3a, Zfp524, Csprs, Nop10, Hspa1a, Tent4b, Uchl5, Cct3, Actr8, Gnl3, Mapkapk5, Tcp1, Tert,
Hnrnpd, Gar1, Spdya, Nabp2, Xrcc5, Dsp, Mapk1, Trp53, Naf1, Wrn, Xrcc6, Tnks, Ten1, Dhx36, Prkcq, Nsmce2, Rif1, Rad51c, Recql4, Xrn1, Ppp1r10, Upf1, Pcna, Ercc1, Shld3,
Hus1, Dna2, Ino80c, Actl6a, Apex1, Prkdc, Sp100, Parn, Mus81, Eme2, Yy1, Atrx, Ccne1, Cct5, Pnkp, Nek2, Nhej1, Ercc4, Shld2, Tnks2, Ino80d, Ruvbl1, Rad52, Brca2, Ctnnb1,
Dclre1c, Pot1a, Hdac8, Slx1b, Rad51, Terf2ip, Zbtb48, Ppp1ca, Nat10, Zfp827, Stn1, Aurkb, Hnrnpu, Ylpm1, Nfrkb, Pinx1, Pot1b, Hmbox1, Hnrnpa2b1, Rad51d, Cct2, Smc6, Src, Tep1, Terf1,
Rpa2, Smg5, Hnrnpa1, Smc5, Sirt6, Dcp2, Map3k4, Pml, Pkib, Parp1, Myc, Tinf2, Nhp2, Cct8, Cct7, Atr, Gch1, Ccne2, Fbxo4, Cct6a, Cct4, Ruvbl2, Hus1b, Lmna, Gnl3l,
Actr5, Nvl, Nek7, Wnt3a, Shld1, Nbn, Rad50, Ino80b, Zscan4d, Acd, Rtel1, Mapk15, Parp3, Mre11a, Pou5f1, Wrap53, Dclre1b, Ankrd66, Ctc1, Ino80, Xrcc3, Klf4, Ptges3, Mapk3, Cdk2,
Atm, Mad2l2, Slx4, Smg6, Terc, LTO1, Map2k7, Lrrc34

Gene list: GOBP_TELOMERE_ORGANIZATION
telomere organization
Exact source: GO:0032200
